# 2-methylbutanoate-CoA ligase activity

Organism: Rattus norvegicus
Source: Gene Ontology annotations
Aspect: molecular function
Evidence codes: IEA electronic annotation; ISO sequence orthology; ISS sequence or structural similarity

Catalysis of the reaction: ATP + 2-methylbutanoate + CoA = AMP + diphosphate + 2-methylbutanoyl-CoA.

Genes annotated directly (1):
- Acsm3 (acyl-CoA synthetase medium-chain family member 3): enables, ISS; IEA; ISO

Identifier: GO:0043759
Synonyms: branched chain acyl CoA synthetase (ADP-forming) activity; branched chain acyl-CoA synthetase (ADP-forming) activity; branched-chain acyl CoA synthetase (ADP-forming) activity
Parent terms: is a short-chain fatty acid-CoA ligase activity
